Disease: non-arteritic anterior ischemic optic neuropathy
Species: Drosophila melanogaster
Database: Alliance of Genome Resources disease annotations
Description: An anterior ischemic optic neuropathy that is characterized by near-complete vision loss caused by acute ischemic damage to the optic nerve due to non-inflammatory small vessel disease.
Identifier: DOID:0050864
Synonyms: NAION; non-arteritic AION; non-arteritic anterior ischaemic optic neuropathy; nonarteritic anterior ischaemic optic neuropathy; nonarteritic anterior ischemic optic neuropathy
Parent terms: is a anterior ischemic optic neuropathy
Evidence codes: IEA electronic annotation

Associated genes (8):
- Ance (Angiotensin converting enzyme): implicated via orthology, IEA based on ACE (Hsa)
- Ance-5 (Ance-5): implicated via orthology, IEA based on ACE (Hsa)
- Ance-3 (Ance-3): implicated via orthology, IEA based on ACE (Hsa)
- Acer (Angiotensin-converting enzyme-related): implicated via orthology, IEA based on ACE (Hsa)
- mys (myospheroid): implicated via orthology, IEA based on ITGB3 (Hsa)
- Ance-2 (Ance-2): implicated via orthology, IEA based on ACE (Hsa)
- Ance-4 (Ance-4): implicated via orthology, IEA based on ACE (Hsa)
- CG7560 (uncharacterized protein): implicated via orthology, IEA based on MTHFR (Hsa)
